# structural constituent of nuclear lamina

Organism: Macaca mulatta
Source: Gene Ontology annotations
Aspect: molecular function
Evidence codes: IEA electronic annotation

The action of a molecule that contributes to the structural integrity of nuclear lamina.

Genes annotated directly (2):
- LMNA (lamin A/C): enables, IEA
- LMNB1 (lamin B1): enables, IEA

Identifier: GO:0160123
Parent terms: is a structural molecule activity
